# GUCAUUG

Organism: Homo sapiens
Source: miEAA, miRBase Seed family mature

microRNAs (1):
- hsa-miR-616-3p
